Gene list: Temporomandibular ankylosis
Species: Homo sapiens
Database: Enrichr library Rare Diseases AutoRIF Gene Lists
Set type: genes associated with a disease
Resource: https://amp.pharm.mssm.edu/geneshot/

Genes (9):
- MIOS (meiosis regulator for oocyte development)
- GAN (gigaxonin)
- ADM (adrenomedullin)
- COIL (coilin)
- MARS1 (methionyl-tRNA synthetase 1)
- ARC (activity regulated cytoskeleton associated protein)
- SARAF (store-operated calcium entry associated regulatory factor)
- IDE (insulin degrading enzyme)
- CAD (carbamoyl-phosphate synthetase 2, aspartate transcarbamylase, and dihydroorotase)
